# WDCP

Organism: Homo sapiens
Source: miEAA, miRTarBase mature

microRNAs (15):
hsa-let-7b-5p, hsa-miR-1229-3p, hsa-miR-128-3p, hsa-miR-144-3p, hsa-miR-16-1-3p, hsa-miR-192-5p, hsa-miR-215-5p, hsa-miR-216a-3p, hsa-miR-27a-3p, hsa-miR-27b-3p, hsa-miR-3661, hsa-miR-3681-3p, hsa-miR-513a-5p, hsa-miR-631, hsa-miR-8087
